# MP_ABSENT_EMBRYONIC_CILIA

Organism: Mus musculus
Source: MSigDB 2026.2.Mm, Mammalian Phenotype Ontology

absence of cilia on the cells of the embryonic node

Members (24):
- Dll1 (delta like canonical Notch ligand 1)
- 2700049A03Rik (RIKEN cDNA 2700049A03 gene)
- Tctn1 (tectonic family member 1)
- Dync2li1 (dynein cytoplasmic 2 light intermediate chain 1)
- Clxn (calaxin)
- C2cd3 (C2 calcium-dependent domain containing 3)
- Ift46 (intraflagellar transport 46)
- Ift57 (intraflagellar transport 57)
- Ppp1r35 (protein phosphatase 1, regulatory subunit 35)
- Tctn2 (tectonic family member 2)
- Ift172 (intraflagellar transport 172)
- Ift122 (intraflagellar transport 122)
- Kif3b (kinesin family member 3B)
- Tmem67 (transmembrane protein 67)
- Cluap1
- Cpap (centrosome assembly and centriole elongation protein)
- Cep20 (centrosomal protein 20)
- Ttbk2 (tau tubulin kinase 2)
- Mbd4 (methyl-CpG binding domain protein 4)
- Wdr35 (WD repeat domain 35)
- Traf3ip1
- Kif3a (kinesin family member 3A)
- Ift88 (intraflagellar transport 88)
- Pibf1 (progesterone immunomodulatory binding factor 1)

Exact source: MP:0004132
